Organism: Xenopus laevis
Source: Alliance of Genome Resources disease annotations
Evidence codes: IEA electronic annotation

Associated genes (4):
- col1a1.L (collagen, type I, alpha 1 L homeolog): implicated via orthology, IEA based on COL1A1 (Hsa)
- col1a1.S (collagen, type I, alpha 1 S homeolog): implicated via orthology, IEA based on COL1A1 (Hsa)
- col1a2.L (collagen type I alpha 2 L homeolog): implicated via orthology, IEA based on COL1A2 (Hsa)
- col1a2.S (collagen type I alpha 2 S homeolog): implicated via orthology, IEA based on COL1A2 (Hsa)

Disease: osteogenesis imperfecta type 3
An osteogenesis imperfecta that is characterized by progressive limb and spinal deformity and normal sclerae and has material basis in mutations in the COL1A1 gene on chromosome 17q21.33 or the COL1A2 gene on chromosome 7q21.3.
Identifier: DOID:0110339
Synonyms: OI3; OI, type III; osteogenesis imperfecta type III
Parent terms: is a autosomal dominant disease; is a osteogenesis imperfecta
